Gene list: ccdc88c
Organism: Homo sapiens
Source: Harmonizome dataset GeneRIF Biological Term Annotations
Set type: biological term
Association: gene-biological term associations from literature-supported statements describing functions of genes
Measurement: association by literature curation
coiled-coil domain containing 88C. This gene encodes a ubiquitously expressed coiled-coil domain-containing protein that interacts with the dishevelled protein and is a negative regulator of the Wnt signalling pathway. The protein encoded by this gene has a PDZ-domain binding motif in its C-terminus with which it interacts with the dishevelled protein. Dishevelled is a scaffold protein involved in the regulation of the Wnt signaling pathway. The Wnt signaling pathway plays an important role in embryonic development, tissue maintenance, and cancer progression. Mutations in this gene cause autosomal recessive, primary non-syndromic congenital hydrocephalus; a condition characterized by excessive accumulation of cerebrospinal fluid in the ventricles of the brain. [provided by RefSeq, Jan 2013] (NCBI Entrez Gene Database, 440193)

Genes (2):
CCDC88C, PDGFRB
